Gene set: TG(18:3(6Z,9Z,12Z)/20:1(11Z)/18:3(9Z,12Z,15Z))
Species: Homo sapiens
Database: Harmonizome dataset HMDB Metabolites of Enzymes
Link: http://www.hmdb.ca/metabolites/HMDB53006
Set type: metabolite
Association: protein-metabolite associations by manual literature curation
Measurement: association by literature curation

Genes (34):
- CETP (cholesteryl ester transfer protein)
- CPT1A (carnitine palmitoyltransferase 1A)
- LIPF (lipase F, gastric type)
- PLB1 (phospholipase B1)
- CPT2 (carnitine palmitoyltransferase 2)
- SLC27A1 (solute carrier family 27 member 1)
- CES1 (carboxylesterase 1)
- PNLIPRP1 (pancreatic lipase related protein 1)
- LIPA (lipase A, lysosomal acid type)
- LIPE (lipase E, hormone sensitive type)
- LIPG (lipase G, endothelial type)
- LPL (lipoprotein lipase)
- PNPLA3 (patatin like domain 3, 1-acylglycerol-3-phosphate O-acyltransferase)
- PNLIPRP2 (pancreatic lipase related protein 2 (gene/pseudogene))
- PNPLA4 (patatin like domain 4, phospholipase and triacylglycerol lipase)
- APOC3 (apolipoprotein C3)
- APOB (apolipoprotein B)
- APOA5 (apolipoprotein A5)
- APOA4 (apolipoprotein A4)
- P4HB (prolyl 4-hydroxylase subunit beta)
- CD36 (CD36 molecule (CD36 blood group))
- MOGAT1 (monoacylglycerol O-acyltransferase 1)
- APOE (apolipoprotein E)
- DGAT1 (diacylglycerol O-acyltransferase 1)
- PNLIP (pancreatic lipase)
- LIPC (lipase C, hepatic type)
- APOA1 (apolipoprotein A1)
- MOGAT3 (monoacylglycerol O-acyltransferase 3)
- MGLL (monoglyceride lipase)
- CPT1B (carnitine palmitoyltransferase 1B)
- CEL (carboxyl ester lipase)
- DGAT2 (diacylglycerol O-acyltransferase 2)
- MOGAT2 (monoacylglycerol O-acyltransferase 2)
- MTTP (microsomal triglyceride transfer protein)
